Organism: Mus musculus
Source: Alliance of Genome Resources curated wild-type expression
Aspect: anatomical structure

Genes expressed here (12):
- Col23a1 (collagen, type XXIII, alpha 1): (TS26, immunohistochemistry) PMID:16728390
- Cryab (crystallin, alpha B): (TS17, RNA in situ) PMID:8875078
- Ess2 (ess-2 splicing factor): (TS17, RNA in situ) PMID:9499415
- Fgf2 (fibroblast growth factor 2): (TS24, immunohistochemistry) PMID:11819092
- Ifitm1 (interferon induced transmembrane protein 1): (TS22, knock-in reporter) PMID:23115618; (TS21, knock-in reporter) PMID:23115618
- Kcnj15 (potassium inwardly-rectifying channel, subfamily J, member 15): (TS25, RNA in situ) PMID:10906485
- Lamb1 (laminin B1): (TS22, immunohistochemistry) PMID:7898049
- Lamb3 (laminin, beta 3): (TS22, immunohistochemistry) PMID:7898049
- Prr15 (proline rich 15): (TS21, RNA in situ) PMID:12768423; (TS25, RNA in situ) PMID:12768423
- Ptprk (protein tyrosine phosphatase receptor type K): (TS20, RNA in situ) PMID:9510027
- Ptpru (protein tyrosine phosphatase receptor type U): (TS20, RNA in situ) PMID:9510027
- Timp2 (tissue inhibitor of metalloproteinase 2): (TS20, RNA in situ) PMID:9285822

Structure: oropharynx
Identifier: EMAPA:25094
Parent terms: part of pharynx
